peptidyl-cysteine methylation (GO:0018125)
Homo sapiens, miEAA, GO Annotations indirect mature

microRNAs (13):
- hsa-miR-155-5p
- hsa-miR-186-5p
- hsa-miR-195-3p
- hsa-miR-2053
- hsa-miR-21-5p
- hsa-miR-324-5p
- hsa-miR-335-5p
- hsa-miR-375-3p
- hsa-miR-382-5p
- hsa-miR-4668-5p
- hsa-miR-4699-5p
- hsa-miR-488-3p
- hsa-miR-548an
